Transcription factor: SOX2 (SRY-box transcription factor 2)
Species: Homo sapiens
Database: ChEA3 tissue library, innate immunity
Content: genes co-expressed with the factor in samples of this tissue

Co-expressed genes (300):
CNTFR, SEPTIN3, SEMA5B, RAB6B, ADGRB2, SALL2, MEX3A, KIF1A, PCDHGB6, PALM, PTPRF, SLC22A17, LRRC4B, ZNF853, L1CAM, SLAIN1, POU3F3, B3GAT1, DAB2IP, DPYSL5, CACNG7, RND2, MTSS2, SBK1, APC2,
CORO2B, B4GALNT4, JAM2, LRP4, EFNB3, GRIK5, GOLGA2P7, SYT11, NKAIN1, DDR1, BRSK1, AUTS2, TMEM108, ZNF423, BOC, ADGRG1, TTYH1, TSPAN11, JPH4, CRMP1, CADM3, NYAP1, KCNQ2, NLGN2, DPYSL4,
CACNG4, SV2A, TFAP2B, CELSR2, DLG5, KIF3C, SNCAIP, LYPD1, ELMOD1, UBE2QL1, SDK1, TMEM59L, DCLK2, ST8SIA2, TAGLN3, SYT13, LMX1B, MAPT, BRSK2, AGAP1, GNAO1, ZIC4, DCHS1, CACHD1, CLIP3,
ZIC1, PAM, CADM4, PLXNB3, KIF5A, VANGL2, CRB2, EFNB2, FMN2, ABCA3, CTNND2, TMEM132C, MAGED4, FGF11, DPP10, NRCAM, RGMA, BSN, ARHGEF25, ABAT, MAP6, TUBB2B, TRIM67, LLGL1, KIAA1549L,
STOX2, ATCAY, ZNF532, PLXNA2, IRX1, SGCE, GRIA1, PAX3, KAZN, C14orf132, NOVA2, PTPRD, CSPG5, PRR36, SEMA6A, KLHDC8A, WNT3, PCDHB2, MN1, DISP3, MCF2L, BCL9, SEPTIN5, APLP1, SOX9,
STMN3, NDRG4, ROBO1, ZNF536, POU3F2, MPP2, IGDCC4, ZIC3, ZNF521, MAGI1, FEZ1, ANK2, SOBP, PDZD4, MOXD1, APBA2, RCOR2, NNAT, MLLT11, MEGF10, GOLGA2P10, MAPK8IP1, DPYSL3, WASF3, MORN4,
CNN3, RP5-1187M17.10, NRXN2, NSG2, ADGRL2, SLIT1, LDB2, NFIX, DDAH1, SORBS1, CELSR3, CALB2, PSD2, IFT140, TUBB2A, STMN4, PDE9A, SGCB, DZIP1, DKK3, PNMA8A, MEGF8, MID1, NACAD, CASTOR3P,
MAPK10, IRX2, TMEM200C, ARHGAP21, SCN3B, PGAP4, PLCG1, NEO1, ADGRB3, PNMA2, PIP4K2B, MAST1, NMNAT2, NFASC, WNK2, GPM6B, FNBP1L, ATP1A3, SCHIP1, RBFOX2, RGS8, CNIH2, ITGB4, ARK2C, NCAN,
NLGN3, B4GAT1, DNALI1, PDZRN3, SNAP91, PFN2, GPM6A, TRIM9, RGMB, TOX3, SOX1, EFS, VAT1L, TTC3, ADCY1, LRRTM2, PCGF2, NAP1L3, PTPRN2, MMP15, LRRN3, IL17RD, TENM2, MAGED4B, SLC35F1,
LMTK3, RFX4, KIAA1549, CLSTN3, CPLX2, FAM171A1, DNER, ARHGAP35, NFATC4, NCAM2, CHST3, FAM171A2, FBXL7, NCKAP1, PODXL2, CRISPLD1, POU3F4, CDH13, SRGAP3, CLSTN1, DBN1, ABI2, EPB41L4B, FIBIN, TSPAN18,
DACH1, CELF3, SMIM10L2A, FAM171B, MYH10, SEMA6D, NOVA1, DAB1, TCAF1, TUB, CPE, LRRC55, DCLK1, GPRASP2, GPC2, KIF5C, PPP2R2B, DLG3, RAB3A, PIANP, ADCYAP1, CASKIN1, GLI3, EBF2, CDH4,
DCX, MIR9-1HG, FIGN, TMEM178B, USP22, NREP, SCRN1, LRIG1, NLGN4X, DTX3, GRIA4, WNT7A, ENO2, DENND2B, CDH2, OBSL1, DENND2A, TUBB3, GDPD2, PLPPR4, PCSK1N, IGFBP2, RP3-403A15.5, CBX1, MARCHF4
